Organism: Homo sapiens
Source: Harmonizome dataset Pathway Commons Protein-Protein Interactions
Set type: interacting protein
Association: protein-protein associations from low-throughput or high-throughput protein-protein interaction data
Measurement: association by data aggregation

Genes (803):
CKAP5, ERCC1, MVP, RCOR1, RPS13, NR2F2, DOCK1, POLR2A, GTF2A1, GTF2B, EIF3G, UBA5, HIC2, MAP2K7, TPR, MED16, BRD8, PIK3R4, TP53BP2, EBNA1BP2, EXOC1, CDK9, THRAP3, FEZ1, ECT2,
RAD18, WAPL, RANBP2, ADNP, PRPF3, CHFR, DYNC1LI1, CDK12, SNRPD1, TRIM21, RPL13, RPL12, RBBP5, DCTN2, DOCK2, PABPN1, CAND1, UBB, DRG1, MED12, POGZ, LMO7, ABCF3, GTF3C1, TNFAIP2,
HNRNPA0, INTS3, DDX39B, TUBA1C, ETF1, HSPA8, EIF2S2, MTREX, TLN2, RALY, EIF3B, PSMC5, HNRNPD, RBM14, RPL31, PSMC3, HIRA, SHC1, DDX41, NPM1, NR2C2, ANLN, NBN, ANAPC2, CDC16,
EIF3H, HSP90B1, H3C2, NOLC1, GTF2E2, SF3B1, FAF1, CLASP1, LEFTY2, WIZ, MARK2, APOA5, ORC2, SMCHD1, NCAPG, IPO9, DMAP1, POLR3E, PSMC2, HDAC1, PRCC, KRT18, SRP68, NIPBL, PPFIA1,
RFC2, CCNC, DDX47, IPO5, BRCA1, KNL1, STAG1, PLEC, COPB1, EXOSC10, ILF2, PCNT, INTS1, STAB1, RIOK1, POLR1C, DPF2, RXRA, EXOC2, KIF2C, FOS, DOCK5, UBL4A, HSPA5, GSDME,
PRKAG1, TP53, PELP1, TUBB3, DCTN1, SF3A1, COPS6, SNRNP200, CHAF1A, PGR, PRPF19, CARM1, TIAL1, SSUH2, CSK, MLKL, TRUB1, USP48, ROCK2, ORC3, BTAF1, SUGT1, IK, TTK, MORF4L2,
TMOD3, SEC31B, EPPK1, ANP32B, SMARCAD1, DNAJA1, RNF130, RFX1, DDX6, TP53BP1, DSP, STAG2, RPL4, KIF11, SETX, PCBP1, HIP1R, ING1, PFKP, RAE1, SND1, HSP90AA1, IMPDH2, RAD21, SRSF5,
LRRC47, HNRNPAB, RBM7, SEPTIN9, PSMD12, NFKB2, GTF2F1, GEMIN4, MMS19, UNC45A, CAPZA1, TUFM, CDC27, HSPA12A, TUBB4B, MATR3, CDK1, PSMD1, ZNF638, PUM2, MED12L, ANAPC7, SEC24C, HUWE1, RFX5,
ARHGEF1, ILK, INTS12, CSTF3, PALS1, MAGED2, NUP37, CHD7, SRSF2, NUCLEOLIN, USP10, MYH9, EIF2S1, MSH6, CHEK1, YWHAH, SRP72, EEF1A1, METTL13, SEH1L, PCF11, NACC1, YWHAE, COPG2, FYTTD1,
GAPDH, CDKN2AIP, SNRNP40, JUN, SMC4, TUBA3E, GTF3C5, CDC73, NAP1L1, PRPF40A, GRB2, CDC5L, GTF3C4, ELP1, TOX4, PSMC1, GCN1, BUB1, SCAF8, TWF1, GTF3C3, EHMT1, PLRG1, GNA14, ARCN1,
AFG2A, ACTB, DHX15, PURA, CPSF3, BCL7C, MED21, SF3B4, ERAL1, CCT4, CPSF4, SNRPA, DDX1, CCT3, MLH1, TAF9, RPL36, DIDO1, VDR, TRAP1, ANXA7, CCT2, ARHGEF2, HNRNPA3, KLF1,
HNRNPF, TAF12, ATM, SNX2, RIF1, AURKA, H4C6, CPSF1, GTF2I, VRK1, RPS18, HSPA6, FIP1L1, ANAPC1, MAP2K4, SFI1, SYNCRIP, DNM1L, ARGLU1, CDK3, XRN2, SMARCA2, HNRNPH1, TCP1, TOP2B,
SNUPN, DDB1, FUS, SNW1, ERCC6L, RACGAP1, TARDBP, WDR33, USP24, ARFIP1, ESR1, RNF32-DT, PSMC6, DDX17, KMT5B, CDC23, NF1, DOCK8, DPF3, CCDC85B, AMOTL1, BCL9L, G3BP2, YBX3, RBM39,
PKN2, XPO6, VPS33B, SYMPK, KHDRBS1, GNB3, HDAC3, CPSF7, WDR5, GTF3C2, PSMD11, TAF5L, STAT3, CCT8, RPS19, SUPV3L1, NCOR1, DEPDC7, CDX2, PCNA, SEPTIN7, TAF1, USP7, BUB1B, CLINT1,
EXOSC6, CHD3, ZBTB7C, TUBGCP4, PNN, PDLIM7, DHX9, IQGAP1, RPL3, NR2F6, UBE2Q1, PSTPIP2, TRIM28, MDN1, KDM1A, ACIN1, RING1, COPG1, HNRNPK, EHD1, PTBP1, DDX19A, PSMD2, DDX21, PELO,
SMARCB1, SMARCC2, NONO, LIMS1, PAICS, RFC5, TNPO1, FANCI, NELFB, AP1B1, RPS6KA4, PSMD3, OLA1, YY1, RPL7A, EIF4A3, EP300, FHOD1, AFG2B, NCAPD2, ARF4, RPS25, BZW1, SMC1A, SMARCA1,
TANC2, HDLBP, ATRX, NELFCD, POLD1, BRIX1, DEK, HSPD1, MCM2, PTBP3, RPL19, SNRNP70, EIF5B, CLP1, RTCB, NR1H4, TUBA4A, LRRC1, MSH2, RBMX, HNRNPC, COPA, NUP155, PICALM, SMN2,
AQR, RPS3, LAS1L, NCOR2, DDX19B, TEAD3, CARD10, TAF15, CTTN, PARVB, RXRB, HNRNPM, PUM1, SQSTM1, PPP1CA, UPF1, GTPBP4, BRD4, VIM, TSG101, RPL24, XRCC6, XRCC4, MAP2K2, NSUN5,
TUBG1, WRN, NR3C1, HLTF, ARF5, CPSF2, RFC3, PPM1D, TAOK1, BRD2, FERMT1, IPO7, WRNIP1, ENAH, PUF60, RAD50, COPS5, SENP3, YLPM1, CTNND1, PARP4, MTA3, GNAS, PARVA, GMPS,
TRIP12, BCL7A, SCYL2, PKP3, RNF17, NDC80, EIF4A2, CHD1L, EPS8L2, CCT7, STK24, PRDX1, SNRPB2, KIF21A, SPEN, SHROOM3, NAT10, KIF4A, INTS6, YAP1, RBM15, DDX3X, SEC23A, NUCB2, TRRAP,
NUP107, ZC3HC1, CDK8, BZW2, H3C15, KPNB1, CORO1A, LDLRAP1, TEAD1, BCLAF1, FUBP1, PCBP2, UBN1, NUDT21, SNAPC4, HSPB1, DNM2, RPLP0, ETV6, EFTUD2, FANCD2, NUP153, GTPBP1, TUBGCP3, RPS29,
VPS37B, ARAP1, UMPS, YEATS4, GSPT1, SRSF3, CNOT1, EIF2B4, AURKB, HNRNPU, MACF1, CSE1L, RBM10, UPF2, EXOC4, NCAPH, USO1, INTS13, PDCD6IP, GOLGB1, DDX23, CHERP, SNRPA1, BAZ1B, PABPC1,
SS18, LMNA, NME1, NSF, MAP7, USHBP1, HNRNPA1, HAUS7, NFIC, BAZ1A, U2AF1, SMC3, U2SURP, ARID1B, MAP2K3, EGFL7, GATAD2B, DYNC1H1, ACTR1A, UBC, DIAPH1, RANGAP1, POLR2E, CHD8, INTS8,
KIF27, SMARCD2, EPB41L3, YTHDC2, SREK1, SF3A3, PSMC4, MYBBP1A, BABAM1, OXSR1, EIF4G2, UCHL5, CPNE3, RAVER1, SART1, PRKDC, MPDZ, RPS14, SRP54, CUL1, PRPF8, XPO5, SF3B3, GEMIN6, RUVBL2,
SRSF7, TLN1, CNOT12, C4BPA, ANXA11, CNOT10, NUF2, NIBAN2, SNRPE, CDC20, RNF2, PRP4K, PFKM, HELLS, UBE2M, PPP2R1B, GULP1, TUBB, SRRM1, MORF4L1, MAD1L1, RELB, ZNF326, TPX2, KMT2D,
MSH3, NUP93, DHX8, HTATSF1, HDAC2, SRRM2, TUBB1, VASP, PPP2R1A, SF3A2, DIAPH3, SCRIB, KANSL1, UBE2S, PAXIP1, CWC15, ITPK1, HNRNPR, EDC4, SFPQ, ELAVL1, ELF2, PRPF6, KPNA1, CHD4,
TRMT1L, DDX39A, SIN3A, EHD4, BCAS2, SRSF4, EIF4A1, DTYMK, U2AF2, GTF2E1, LRWD1, RPL22, LENG9, DDX42, THOC1, TUBGCP2, UBE2N, SNX12, CNOT3, FEN1, SEC23B, SMARCE1, NRG1, GCC1, BLM,
SUMO1, SOX2, SMARCA5, CTNNA1, PCBD1, EMD, EIF3I, TBL1XR1, WDR18, RUVBL1, AMOTL2, SMC2, RPL8, AR, RBM17, RASSF8, GTF2H4, THOC2, KIFBP, SUPT16H, SRSF1, ATR, PAK4, ILF3, EIF2D,
KPNA2, FASN, MYO15B, POLR1A, SRSF6, MRE11, ACTL6A, DDX46, RPL23A, COPS3, GATA1, PARP1, SRSF11, ABCF1, YWHAG, PSMD13, MBD3, PBRM1, AP3B1, SF3B2, PHF10, RBM4, EIF3E, SPTAN1, PHGDH,
ARC, MTA2, EIF3L, ACTA1, SPTBN1, HBS1L, CAPG, BID, CCNT1, SMARCC1, CALCOCO2, KRT15, SHOC2, USP39, KTI12, EXOC7, PLK1, SRP19, ACTR2, TMPO, RBBP7, GATAD2A, TNIP2, AHNAK, RBBP4,
LDOC1, EXOC3, EXOC5, BUB3, APBB1IP, PTBP2, CCT6A, PAK1, RBM45, MLLT1, API5, MPP2, MELK, BRD7, GPS2, MAGEE2, RPS6KB2, MED1, PWP1, LUC7L2, VPS33A, VPS36, SNRPD3, PATJ, HNRNPA2B1,
SMARCA4, ARFGEF2, BCL7B, SMARCD3, NUDC, PRMT6, ARID2, ARID1A, CCNB1, TRIP13, THAP1, HSP90AB1, DNAJC13, POLR3D, EIF2S3, MED4, DDX5, VPS51, POLE, CCT5, EEFSEC, XRCC5, AKAP8, DYNC1LI2, COPB2,
EWSR1, LRRC40, RFC4

Set: SMARCD1
SWI/SNF related, matrix associated, actin dependent regulator of chromatin, subfamily d, member 1. The protein encoded by this gene is a member of the SWI/SNF family of proteins, whose members display helicase and ATPase activities and which are thought to regulate transcription of certain genes by altering the chromatin structure around those genes. The encoded protein is part of the large ATP-dependent chromatin remodeling complex SNF/SWI and has sequence similarity to the yeast Swp73 protein. Two transcript variants encoding different isoforms have been found for this gene. [provided by RefSeq, Jul 2008] (NCBI Entrez Gene Database, 6602)
Link: http://www.ncbi.nlm.nih.gov/gene/6602
